Organism: Arabidopsis thaliana
Source: Gene Ontology annotations
Aspect: molecular function
Evidence codes: IBA biological aspect of ancestor; IDA direct assay; IEA electronic annotation

Genes annotated directly (1):
- AT3G07270: enables, IDA PMID:12221287; IEA; IBA

GO term: GTP cyclohydrolase I activity
Catalysis of the reaction: GTP + H2O = 7,8-dihydroneopterin 3'-triphosphate + formate + H+.
Identifier: GO:0003934
Parent terms: is a GTP cyclohydrolase activity
